# histone deacetylase activity, NAD-dependent

Organism: Canis lupus familiaris
Source: Gene Ontology annotations
Aspect: molecular function
Evidence codes: IBA biological aspect of ancestor; IEA electronic annotation

Catalysis of the reaction: N(6)-acetyl-L-lysyl-[histone] + NAD+ + H2O = L-lysyl-[protein] + 2''-O-acetyl-ADP-D-ribose + nicotinamide. This reaction transfers an acetyl group from a histone to NAD, producing nicotinamide.

Genes annotated directly (1):
- SIRT3 (sirtuin 3): enables, IEA; IBA

Genes annotated directly: enables, IEA (5):
SIRT6, SIRT2, SIRT7, SIRT1, SIRT4

Identifier: GO:0017136
Synonyms: NAD-dependent histone deacetylase activity; NAD-dependent histone lysine deacetylase activity
Parent terms: is a histone deacetylase activity; is a NAD-dependent protein lysine deacetylase activity
Child terms with annotated genes: histone H3K14 deacetylase activity, NAD-dependent (1); histone H3K9 deacetylase activity, NAD-dependent (2); histone H4K16 deacetylase activity, NAD-dependent (1); histone H3K18 deacetylase activity, NAD-dependent (2); histone H3K56 deacetylase activity, NAD-dependent (1)
